# DCP1A

Organism: Homo sapiens
Source: miEAA, NPInter mature

microRNAs (50):
- hsa-miR-103a-2-5p
- hsa-miR-107
- hsa-miR-1224-3p
- hsa-miR-1298-5p
- hsa-miR-150-3p
- hsa-miR-15a-3p
- hsa-miR-15b-3p
- hsa-miR-15b-5p
- hsa-miR-16-1-3p
- hsa-miR-181b-3p
- hsa-miR-186-3p
- hsa-miR-195-3p
- hsa-miR-199a-5p
- hsa-miR-199b-5p
- hsa-miR-205-5p
- hsa-miR-21-3p
- hsa-miR-214-5p
- hsa-miR-28-3p
- hsa-miR-299-3p
- hsa-miR-30b-3p
- hsa-miR-30d-3p
- hsa-miR-30e-3p
- hsa-miR-3121-3p
- hsa-miR-3129-5p
- hsa-miR-3153
- hsa-miR-3163
- hsa-miR-330-3p
- hsa-miR-340-5p
- hsa-miR-382-5p
- hsa-miR-424-3p
- hsa-miR-424-5p
- hsa-miR-4251
- hsa-miR-4262
- hsa-miR-4270
- hsa-miR-4283
- hsa-miR-485-3p
- hsa-miR-489-3p
- hsa-miR-497-3p
- hsa-miR-503-3p
- hsa-miR-543
- hsa-miR-548c-3p
- hsa-miR-548d-3p
- hsa-miR-593-3p
- hsa-miR-620
- hsa-miR-655-3p
- hsa-miR-660-5p
- hsa-miR-6838-5p
- hsa-miR-6884-5p
- hsa-miR-760
- hsa-miR-885-3p
